microRNA set: UNC5D
Species: Homo sapiens
Database: miEAA, NPInter mature

microRNAs (20):
- hsa-miR-9-3p
- hsa-miR-3140-3p
- hsa-miR-218-1-3p
- hsa-miR-4263
- hsa-miR-3168
- hsa-miR-155-3p
- hsa-miR-300
- hsa-miR-628-3p
- hsa-miR-4277
- hsa-miR-374c-5p
- hsa-miR-4251
- hsa-miR-655-3p
- hsa-miR-124-3p
- hsa-miR-548u
- hsa-miR-1200
- hsa-miR-369-3p
- hsa-miR-4324
- hsa-miR-381-3p
- hsa-miR-659-3p
- hsa-miR-183-3p
